Organism: Gallus gallus
Source: Gene Ontology annotations
Aspect: biological process
Evidence codes: IEA electronic annotation

Genes annotated directly (1):
- SLC30A1 (solute carrier family 30 member 1): involved in, IEA

GO term: negative regulation of zinc ion transmembrane import
Any process that stops, prevents, or reduces the frequency, rate or extent of zinc ion import.
Identifier: GO:0071584
Parent terms: is a regulation of zinc ion transmembrane import; is a negative regulation of zinc ion transmembrane transport
Regulates: negatively regulates zinc ion import across plasma membrane
